Organism: Homo sapiens
Source: GenCC gene-disease validity submissions

Genes (1):
- AFP (alpha fetoprotein): supportive (autosomal dominant, Orphanet) PMID:7684942; moderate (autosomal dominant, PanelApp Australia) PMID:7684942 PMID:14699509

Disease: hereditary persistence of alpha-fetoprotein
Identifier: MONDO:0014425
